# borderline personality disorder

Organism: Caenorhabditis elegans
Source: Alliance of Genome Resources disease annotations
Evidence codes: IEA electronic annotation

A personality disorder that involves a prolonged disturbance of personality function characterized by depth and variability of moods.

Associated genes (1):
- tph-1 (Biopterin-dependent aromatic amino acid hydroxylase family profile domain-containing protein): implicated via orthology, IEA based on TPH1 (Hsa)

Identifier: DOID:10930
Synonyms: Borderline Personality Disorders
Parent terms: is a personality disorder
